Organism: Nakaseomyces glabratus CBS 138
Source: Gene Ontology annotations
Aspect: biological process
Evidence codes: IEA electronic annotation

Genes annotated directly (2):
- CAGL0J02002g: acts upstream of or within, IEA
- CAGL0G08910g: acts upstream of or within, IEA

Further genes annotated to more specific terms (5):
- CAGL0F04213g
- CAGL0J04114g
- TNA1 (Tna1p)
- TNR1 (nucleobase cation symporter-1 family protein)
- TNR2 (nucleobase cation symporter-1 family protein)

GO term: nucleotide transport
The directed movement of a nucleotide, any compound consisting of a nucleoside that is esterified with (ortho)phosphate, into, out of or within a cell.
Identifier: GO:0006862
Parent terms: is a organophosphate ester transport; is a nucleobase-containing compound transport
Child terms with annotated genes: purine nucleotide transport (5); nucleotide transmembrane transport (2)
